CHST4
Homo sapiens, Harmonizome dataset Pathway Commons Protein-Protein Interactions

carbohydrate (N-acetylglucosamine 6-O) sulfotransferase 4. This gene encodes an N-acetylglucosamine 6-O sulfotransferase. The encoded enzyme transfers sulfate from 3'phosphoadenosine 5'phospho-sulfate to the 6-hydroxyl group of N-acetylglucosamine on glycoproteins. This protein is localized to the Golgi and is involved in the modification of glycan structures on ligands of the lymphocyte homing receptor L-selectin. Alternate splicing in the 5' UTR results in multiple transcript variants that encode the same protein. [provided by RefSeq, Oct 2009] (NCBI Entrez Gene Database, 10164)

Link: http://www.ncbi.nlm.nih.gov/gene/10164
Set type: interacting protein
Association: protein-protein associations from low-throughput or high-throughput protein-protein interaction data
Measurement: association by data aggregation

Genes (2):
CD34, DCPS
